Disease: allergic disease
Species: Rattus norvegicus
Database: Rat Genome Database disease ontology annotations
Description: An immune system disease that is an exaggerated immune response to allergens, such as insect venom, dust mites, pollen, pet dander, drugs or some foods.
Identifier: DOID:1205
Synonyms: allergic hypersensitivity disease; allergic reaction; allergic reactions; allergies; allergy; atopy
Parent terms: is a immune system disease
Child terms with annotated genes: erythema multiforme (49); drug allergy (124); gastrointestinal allergy (24); latex allergy (3); Sweet syndrome (4); extrinsic asthma (57); pleural tuberculosis (12); aspergillosis (45); hypersensitivity reaction type III disease (28); Delayed Hypersensitivity (215); Immediate Hypersensitivity (815); Environmental Illness (5)
Further genes annotated only to more specific terms: 840
Evidence codes: IDA direct assay; ISO sequence orthology

Genes annotated directly (113):
- Cxcl1 (C-X-C motif chemokine ligand 1): ISO from CTD PMID:21625544
- Cdhr3 (cadherin-related family member 3): ISO PMID:30584054
- Il2 (interleukin 2): ISO PMID:21509781
- Dyrk1a (dual specificity tyrosine phosphorylation regulated kinase 1A): ISO from ClinVar PMID:25741868
- G6pd (glucose-6-phosphate dehydrogenase): ISO from ClinVar PMID:1303182
- Ifngr1 (interferon gamma receptor 1): ISO PMID:15108702
- Ppbp (pro-platelet basic protein): ISO from CTD PMID:23624239
- Hivep2 (HIVEP zinc finger 2): ISO from ClinVar PMID:28492532
- Ins2 (insulin 2): treatment, ISO PMID:20667094
- Src (SRC proto-oncogene, non-receptor tyrosine kinase): ISO from ClinVar PMID:25741868
- Ccr2 (C-C motif chemokine receptor 2): ISO from CTD PMID:21625544
- RT1-Ba (RT1 class II, locus Ba): ISO PMID:10202362; ISO PMID:16112029; ISO from CTD PMID:8725357 | susceptibility, ISO PMID:15853900
- Nos2 (nitric oxide synthase 2): ISO PMID:11692109; ISO PMID:17177683
- Pf4 (platelet factor 4): ISO from CTD PMID:21625544
- Mif (macrophage migration inhibitory factor): ISO PMID:14962818
- Tlr4 (toll-like receptor 4): ISO PMID:20085599
- Ace (angiotensin I converting enzyme): susceptibility, ISO PMID:10200023
- Tslp (thymic stromal lymphopoietin): ISO from CTD PMID:33836808
- Lta (lymphotoxin alpha): ISO PMID:11591192; ISO PMID:22545387
- Phf11 (PHD finger protein 11): ISO PMID:20717939
- Il1b (interleukin 1 beta): ISO from CTD PMID:21625544
- Akr1b1 (aldo-keto reductase family 1 member B1): IDA PMID:16979157
- Arhgap28 (Rho GTPase activating protein 28): susceptibility, ISO PMID:33768542
- Cysltr1 (cysteinyl leukotriene receptor 1): severity, ISO PMID:16776674
- Ccr6 (C-C motif chemokine receptor 6): ISO from CTD PMID:21625544
- Clec4a3 (C-type lectin domain family 4, member A3): ISO from CTD PMID:23624239
- Ccl2 (C-C motif chemokine ligand 2): ISO from CTD PMID:15585374
- Slc9a6 (solute carrier family 9 member A6): ISO from ClinVar PMID:25741868
- Il4 (interleukin 4): ISO from CTD PMID:16095146
- Mylk (myosin light chain kinase): ISO from CTD PMID:15621374
- Stxbp1 (syntaxin binding protein 1): ISO from ClinVar PMID:23708187
- Il2rb (interleukin 2 receptor subunit beta): ISO from CTD PMID:21625544
- Il1r1 (interleukin 1 receptor type 1): ISO from CTD PMID:21625544
- Hp (haptoglobin): ISO from CTD PMID:16597321
- Asxl3 (ASXL transcriptional regulator 3): ISO from ClinVar PMID:25741868
- Ccl12 (C-C motif chemokine ligand 12): ISO from CTD PMID:21625544
- Tnfrsf1b (TNF receptor superfamily member 1B): ISO from CTD PMID:21625544
- Icam1 (intercellular adhesion molecule 1): ISO PMID:15587302; ISO PMID:7524984
- Tnfrsf1a (TNF receptor superfamily member 1A): ISO from ClinVar PMID:16508982; ISO from CTD PMID:21625544
- Ccl3 (C-C motif chemokine ligand 3): ISO from CTD PMID:15585374
- Ltc4s (leukotriene C4 synthase): ISO PMID:16211251
- RT1-Db1 (RT1 class II, locus Db1): ISO PMID:10689122; ISO PMID:16112029; ISO from CTD PMID:8725357 | susceptibility, ISO PMID:15853900
- Tap1 (transporter 1, ATP binding cassette subfamily B member): ISO PMID:11591192
- Map2k6 (mitogen-activated protein kinase kinase 6): ISO from CTD PMID:21544193
- Scn2a (sodium voltage-gated channel alpha subunit 2): ISO from ClinVar PMID:18414213
- Tac1 (tachykinin, precursor 1): ISO from CTD PMID:11160071
- Ifng (interferon gamma): ISO from CTD PMID:10886234
- Scn9a (sodium voltage-gated channel alpha subunit 9): ISO from ClinVar PMID:19763161
- Cxcr2 (C-X-C motif chemokine receptor 2): ISO from CTD PMID:21625544
- Ccr9 (C-C motif chemokine receptor 9): ISO from CTD PMID:21625544
- Cx3cl1 (C-X3-C motif chemokine ligand 1): ISO from CTD PMID:21625544
- Ccl20 (C-C motif chemokine ligand 20): ISO from CTD PMID:21625544
- Dpf2 (double PHD fingers 2): ISO from ClinVar PMID:28533407
- Cd274 (CD274 molecule): ISO from CTD PMID:20488241
- Mrps34 (mitochondrial ribosomal protein S34): ISO from ClinVar PMID:25741868
- Cxcl9 (C-X-C motif chemokine ligand 9): ISO from CTD PMID:21625544
- Ccl4 (C-C motif chemokine ligand 4): ISO from CTD PMID:15585374
- Cxcl15 (C-X-C motif chemokine ligand 15): ISO from CTD PMID:21625544
- Cd14 (CD14 molecule): resistance, ISO PMID:19222419
- Ghsr (growth hormone secretagogue receptor): ISO from ClinVar PMID:14715843
- Kif3a (kinesin family member 3a): susceptibility, ISO PMID:21912604
- Abcf1 (ATP binding cassette subfamily F member 1): ISO from CTD PMID:21625544
- Ccr1 (C-C motif chemokine receptor 1): ISO from CTD PMID:21625544
- Gstp1 (glutathione S-transferase pi 1): susceptibility, ISO PMID:20526719
- Commd1 (copper metabolism domain containing 1): ISO from CTD PMID:22216203
- Ccl7 (C-C motif chemokine ligand 7): ISO from CTD PMID:21625544
- Ccl9 (C-C motif chemokine ligand 9): ISO from CTD PMID:21625544
- Bcl2a1 (BCL2-related protein A1): ISO PMID:11733571
- Actl6a (actin-like 6A): ISO from ClinVar PMID:25741868
- Kng1 (kininogen 1): ISO from CTD PMID:11160071
- Casp1 (caspase 1): ISO from CTD PMID:21625544
- Tgfb2 (transforming growth factor, beta 2): ISO from ClinVar PMID:25741868
- Tgm5 (transglutaminase 5): ISO from ClinVar PMID:24628291
- Cxcr3 (C-X-C motif chemokine receptor 3): ISO from CTD PMID:21625544
- Il18 (interleukin 18): ISO from CTD PMID:21625544
- Foxp3 (forkhead box P3): ISO from CTD PMID:27965764
- Ccl17 (C-C motif chemokine ligand 17): ISO from CTD PMID:21625544
- Il13 (interleukin 13): ISO PMID:11588017; ISO from CTD PMID:21625544
- Tnf (tumor necrosis factor): ISO from CTD PMID:16095146
- Dsg1 (desmoglein 1): ISO from CTD PMID:23974871
- Ccl24 (C-C motif chemokine ligand 24): ISO from CTD PMID:21625544
- Arid1b (AT-rich interaction domain 1B): ISO from ClinVar PMID:21801163
- Ccl11 (C-C motif chemokine ligand 11): ISO from CTD PMID:21625544
- RT1-Da (RT1 class II, locus Da): ISO PMID:9104792
- Il17a (interleukin 17A): ISO from CTD PMID:21625544
- Chit1 (chitinase 1): ISO PMID:17693102
- Alb (albumin): ISO from CTD PMID:8431628
- Cxcl3 (C-X-C motif chemokine ligand 3): ISO from CTD PMID:21625544
- Rcbtb1 (RCC1 and BTB domain containing protein 1): ISO PMID:20717939
- Cyp1a1 (cytochrome P450, family 1, subfamily a, polypeptide 1): ISO from CTD PMID:19022366
- Col6a5 (collagen type VI alpha 5 chain): ISO PMID:19961619
- Tgfb1 (transforming growth factor, beta 1): ISO from CTD PMID:19138248
- Il21 (interleukin 21): ISO PMID:29311948
- Selp (selectin P): ISO from CTD PMID:12929084
- Spp1 (secreted phosphoprotein 1): ISO from CTD PMID:21625544
- Tnfrsf13b (TNF receptor superfamily member 13B): ISO from ClinVar PMID:16007086
- Hcfc1 (host cell factor C1): ISO from ClinVar PMID:28492532
- Lrba (LPS responsive beige-like anchor protein): ISO from ClinVar PMID:22608502
- Il5ra (interleukin 5 receptor subunit alpha): ISO from CTD PMID:21625544
- Il1r2 (interleukin 1 receptor type 2): ISO from CTD PMID:21625544
- Mthfr (methylenetetrahydrofolate reductase): ISO from CTD PMID:16766537
- Ccl19 (C-C motif chemokine ligand 19): ISO from CTD PMID:21625544
- Itgb2 (integrin subunit beta 2): ISO from CTD PMID:21625544
- Pus7 (pseudouridine synthase 7): ISO from ClinVar PMID:25741868
- Il16 (interleukin 16): ISO from CTD PMID:23624239
- Il6 (interleukin 6): ISO from CTD PMID:21625544
- Il6st (interleukin 6 cytokine family signal transducer): ISO from CTD PMID:21625544
- Cd40lg (CD40 ligand): ISO from CTD PMID:21625544
- Agt (angiotensinogen): susceptibility, ISO PMID:10200023
- Npsr1 (neuropeptide S receptor 1): ISO PMID:19996348
- Gstm1 (glutathione S-transferase mu 1): susceptibility, ISO PMID:16580705
- Fcgr3a (Fc gamma receptor 3A): treatment, ISO PMID:22025730
- RT1-Bb (RT1 class II, locus Bb): ISO PMID:10202362; ISO PMID:10689122; ISO PMID:16112029; 1 more | susceptibility, ISO PMID:15853900; ISO PMID:20684489

Genes annotated directly: ISO from ClinVar (12):
- Adnp (activity-dependent neuroprotector homeobox)
- Atp13a2 (ATPase cation transporting 13A2)
- Champ1 (chromosome alignment maintaining phosphoprotein 1)
- Csnk2a1 (casein kinase 2 alpha 1)
- Deaf1 (DEAF1 transcription factor)
- Grin2b (glutamate ionotropic receptor NMDA type subunit 2B)
- L3mbtl1 (L3MBTL histone methyl-lysine binding protein 1)
- Msto1 (misato mitochondrial distribution and morphology regulator 1)
- Pax9 (paired box 9)
- Ppp2r5d (protein phosphatase 2, regulatory subunit B', delta)
- Stag2 (STAG2 cohesin complex component)
- Taf1 (TATA-box binding protein associated factor 1)

Shown not to apply (1):
- Nos2 : no association, ISO PMID:10673365
